Organism: Homo sapiens
Source: Enrichr library Rare Diseases AutoRIF ARCHS4 Predictions
Set type: genes associated with a disease
Resource: https://amp.pharm.mssm.edu/geneshot/

Genes (200):
TLR8 FCGRT CMPK2 HCK PTPN1 SOCS3 MGAT1 C5AR1 CTSH VAV1 SECTM1 CD4 TYROBP TMEM127 HLA-A ADORA2A TICAM1 GRN CD86 PIK3R5 PPP1R18 SLAMF1 EFHD2 IFI30 CSF1R
SLC43A2 ZNFX1 NCF1C MX2 SRC SIGLEC9 RELB TGFB1 STAT6 OGFR AQP9 TNFAIP2 APOBR TNIP1 SIRPA CREG1 RNF19B LILRB2 CYBB TCIRG1 IL27 BCL3 IFIH1 APOL3 OAS1
PLEKHO2 IL10RA C1QA LAPTM5 LGALS9 SLC2A6 CYBA CEBPB FLVCR2 NFKB2 NFKB1 PLEKHM2 NCF1 PARP12 CTSS GAK CYTH4 IFNGR2 CD40 ITGAX N4BP1 ACOD1 ARHGEF2 NINJ1 PIM3
RAPGEF1 IRF5 CCRL2 IRAK2 CCR1 ICAM1 IL15RA CD68 SQOR TYMP ADA2 ELF4 PARP10 LCP2 SOCS1 PARP14 AP5B1 SPI1 DRAM1 ADGRE2 HCLS1 TNF CD53 HELZ2 GNAI2
LITAF RAB35 TRIP10 LILRB1 RPS6KA1 CTSZ LILRB4 GPR132 STAB1 CCR5 IRF7 PLAUR SBNO2 AOAH TNFAIP8 MAN2B1 ARHGEF11 ELL GMIP SLC15A3 ARHGAP31 CD274 OSCAR TRIM25 FTL
SOD2 C3AR1 ACSL1 CHMP4B OAS2 TFEB NFKBIE NPL ZNF710 PLEKHO1 FMNL1 LYN LILRB3 CD163 UNC93B1 TLR2 SPHK1 GPR84 CH507-9B2.1 PRKCD ARAP1 GBP2 RHOG TAP1 FCGR2B
TOM1 GRAMD1A MAPKAPK2 OASL IFIT3 CYTH1 STAT5A LCP1 ADPRH EHD1 EPSTI1 PILRA IL1RN LAMP1 CTSB ZC3H12A PSAP VASP MOB3C IFI35 MMP19 PML TNFRSF14 NCF2 TRAF1
LACTB RAB7B GBP1 ABCD1 THEMIS2 STX11 SIGLEC1 AMPD3 TNFRSF1B NOD2 LAP3 NCKAP1L MYO9B EMILIN2 C1QC MSC MYO1G HLA-DRB1 EHBP1L1 PIK3AP1 FCER1G PFKFB3 SLAMF7 STK40 DHX58

Gene set: Idiopathic myopathy
